Organism: Homo sapiens
Source: Harmonizome dataset Sanger Dependency Map Cancer Cell Line Proteomics
Set type: cell line
Association: gene-cell line associations by differential expression of genes across cell lines
Measurement: protein expression by mass spectrometry

Higher abundance (98):
CD47, UBTF, NIPBL, TRAF3IP3, LIG3, COASY, POGLUT1, PGAM5, NELFCD, CEP295NL, ACYP1, ABHD10, DNAJA1, CRTC2, ACTL6A, ABAT, GSK3B, CNOT10, STARD7, KIF5C, RAVER1, IGFBP2, PEG10, NOCT, HTATSF1,
SIRT6, SIN3A, GTF3C1, SUDS3, NHSL3, SLC20A1, HSPA2, SPIN1, POLR2B, GTF3C3, TUBB2B, TAGLN3, NCBP2, HDAC2, CDC123, XAB2, C8orf33, BUD31, ADNP, CDCA5, TARDBP, ELAVL1, XRCC1, F5, POLR2H,
RING1, PHIP, CCP110, SAP30, CTBP1, INPPL1, CEP97, MYO15A, DNAJA2, LMNB2, LONP2, KEAP1, GNAS, SAMD1, RFC5, SERPIND1, GPT2, SMARCD1, AUTS2, TSPAN3, VTN, LSM14B, APOE, RFC1, ITIH2,
SART3, SMARCA4, IDE, PARP2, CENPP, MTHFD2, PSIP1, UCP1, CELF1, NFIB, ZFP91, PLEKHA4, ING5, KDM1A, KRT16, NME7, HNRNPM, SCG2, GNB1, MBTD1, ECSIT, HMG20B, RFC4

Lower abundance (99):
AASTH16, ACAA1, ADAM1A, AKR1C3, ALPK3, ANK2, ANK3, ANO6, ANXA1, APOC3, ASPH, ATL3, ATP11A, BCL11B, BCL7B, BICD2, BNIP1, C2CD2L, CABP7, CANX, CCDC6, CCDC81, CD44, CEBPZOS, CLINT1,
CLSTN1, CLTCL1, COX19, CTSB, DES, ECHS1, EEPD1, EIF1AX, EIF2S3, EPN3, ETFA, ETFB, FAM184B, FGD4, FKBP14, GBP1, GLB1, GSTO1, GTSF1, HACD3, HLA-A, HMGN5, HMOX2, IER3IP1, INPP4A,
INTS9, ITGAV, KIF3B, LRCH3, LRRC37A5P, MPDZ, MRPS12, MRPS25, MTMR1, MVB12A, NAB2, NDUFAF2, NPM1, NPM3, NQO1, PARD6B, PHKA2, PPP6R3, PRKAR2A, PTPRC, QKI, RAB28P1, RGS19, RHOC, RMI1,
RRBP1, S100A11, SCO1, SERPINB9, SLC1A5, SLC39A6, SMTN, SORL1, STX18, SUCLG1, SUCLG2, SYTL1, TAMM41, TCOF1, TEX2, TEX264, TOR1AIP1, TOR1AIP2, TTC3, TXN2, URM1, VCL, YBX3, ZC3HC1

Set: COR-L321
cell line derived from -666 (Catalogue of Somatic Mutations In Cancer)
Link: https://cellmodelpassports.sanger.ac.uk/passports/SIDM00507
